cholangiocarcinoma
Homo sapiens, Harmonizome dataset DISEASES Text-mining Gene-Disease Association Evidence Scores

Set type: disease
Association: gene-disease associations from automated text-mining of biomedical literature
Measurement: association by text-mining

Genes (417):
KRT7, PPFIBP2, AFP, KRT19, KRT20, MUC1, MUC2, MUC5B, TP53, KRAS, NRAS, CLTC, ALPG, ALPP, ALPL, HRAS, GPC3, S100P, CDH1, SHC3, PTGS2, PTPRE, AKT1, MUC6, EGFR,
MET, CCND1, ERBB2, ROS1, CDX2, ANXA8L1, IDH1, SMUG1, BTC, IL6, GOPC, MUC4, PROM1, OSBPL7, IDH2, MMP9, ALB, ASPH, MMP7, BAX, BICC1, S100A4, MBD2, SPATA20, SHC2,
KRT8, FBN2, CASP3, STAT3, VEGFC, TFF1, CDH2, TDRD5, SHTN1, NCAM1, DCAF12, GGT2P, TMC5, METAP2, CDKN2A, GOT1, PCNA, BIRC5, GOT2, CTSL, PTEN, TMEM11, CTSF, SDCBP2, ZSCAN18,
NR1H4, PGRMC1, GGT1, GLIPR2, SMAD4, NEK2, SLC29A1, SAV1, ANXA8, NOTCH1, EZH2, EPCAM, RECK, HDGF, BLVRB, TOB2, MTOR, MDM2, RNF17, TFF2, CYP1A2, FSCN1, AHR, TNFSF10, OSBPL8,
ABCB4, INTS9, PCCA, CALM3, CALM2, BCL2L1, DNAH1, CALM1, ASXL1, NEK8, SFN, NAE1, CD24, FAR2, F2, MIR21, CD44, BMI1, COX6CP4, MMP2, SLC22A1, RNGTT, RASGEF1A, CCT6A, OSBP2,
VEGFA, RHOC, CDKN1B, RASSF1, GNAT3, PDCD4, SMYD3, L1CAM, ABCC2, RABGAP1L, FSCN3, BUD23, PIK3CA, XIAP, CD34, MARCKS, EBAG9, ABCB1, CES1, TNC, OPCML, WNT2, FSCN2, ABCC3, LGALS1,
NPY1R, CLDN4, PRKAR2B, AMBRA1, DPYD, ERBIN, FASLG, UBE2M, CDH17, BCL2, GNAS, NTM, RAC1, ABCG2, TDRD1, SPRR2A, TACC3, CXXC1, NAT1, CCNB1, ERRFI1, WNT3, ANXA5, TGFBR2, CTNNB1,
MUC7, CEACAM6, IL12A, KIF18A, CIP2A, AHCYL1, H3-7, PER1, RPLP2, MAP3K2, MSLN, ZNF135, ABCB11, UBA3, H3-3A, H3-3B, SLC7A6, FHIT, OGG1, MT1M, TWIST1, TSPAN2, LGALS3, GSTO1, CYP1A1,
RAD51AP1, PSMD10, MIR95, HGF, S1PR2, CASP8, ABCC1, RUNX3, PRKAR1A, CLEC3A, HOXB7, PTHLH, HPCAL1, CLEC2B, EIF2AK3, CXCL3, ITIH1, EIF3A, RAC3, GLI1, MIR221, FHL1, FGFR4, NEUROG1, PARP1,
WTAP, PDGFD, TFF3, CLEC10A, ANXA10, FGGY, TYMS, ZHX2, CCL15, CHST4, CKAP4, TYMP, CAPG, LOXL2, SLC38A1, ORM2, FUT3, AQP1, YAP1, TNF, CXCL12, MLH1, PSMC6, TGFB1, PGAM1,
IRX6, TERT, SFRP1, MUTYH, AGR3, KRT9, MTNR1A, CDK6, COPS5, CHGA, TNFRSF10A, MDK, SYP, SUZ12, SCTR, TEP1, PBK, MUC16, GSTA3, GOLM1, GSTA2, HIF1A, GSTA4, MAPK13, MIR146A,
FKBP9, GSTA1, GRN, FKBP7, CASP4, PER3, HOXA1, DAPK1, NOTCH2, ANXA4, VSIG4, FKBP3, NOTCH2NLA, OVGP1, TSPAN1, MAPK3, RRM1, SCG3, PTER, FGFR2, MIB1, LYVE1, EIF4E, ABCC11, PER2,
HOXA2, MAL2, EREG, FKBP6, SPP1, OSBP, LIPA, PTGES, CFLAR, ANXA2, KLB, DNMT1, KRT17, USP14, ANXA1, MTA1, IRX3, ITGA2, CASP9, CLDN10, ENO1, SLC5A7, SLC5A5, CXCR4, MUC13,
RPSA, KIF2C, NUDT1, GPR55, RAB11A, VHL, PXN, NKX2-1, HPGD, GPRC5A, CEACAM8, TIMP2, CKS2, CKS1B, EPS8, JUN, EFNB2, SMO, SALL4, EIF4EBP1, CEACAM1, PLK3, ARID1A, ROBO2, MAP3K8,
WWOX, S100A6, PLAAT4, PDLIM7, TBX1, RB1, HCCS, PTH, GSTO2, IGF1R, CDO1, TNFRSF9, DLK1, NTHL1, FOXP3, IGF2BP3, RNF43, ELOB, GPR17, MTSS1, LHB, DCT, CHRM3, TCF4, RCC1,
MARS1, NCOA1, FXYD3, HMGA1, UGT2B11, SLC43A2, MAGEA3, CLDN18, BMX, RPS6KB2, CXCL5, UGT2B4, FABP5, RERE, CA10, HOMER1, ANKK1, RGMB, COX5A, BGN, TPH1, CAPNS1, MIR214, CDKN2B, MSH2,
PCYT1A, MIR22, TYRO3, SDHB, CHFR, SLC7A5, ROBO1, CEACAM5, NGF, EHF, FAXDC2, PTK7, IVL, LAMC2, CLDN11, CD151, DEFB1
